Gene set: regulation of mitotic cytokinesis (GO:1902412)
Species: Caenorhabditis elegans
Database: WormEnrichr library GO Biological Process GeneRIF Predicted zscore
Set type: genes predicted for the term from their co-expression with genes already linked to it

Genes (200):
usp28, cgh-1, egg-6, T19B4.5, msh-6, ari-1.4, ztf-20, mcm-3, icp-1, hcp-1, gld-3, scc-1, usp-4, T07C4.3, crml-1, nasp-2, npp-15, sas-1, chs-1, snpc-4, gyg-2, ced-3, memi-2, sqv-5, mel-28,
orc-1, pig-1, mcm-2, klp-19, mut-7, zyg-12, egg-1, npp-7, hcf-1, Y65A5A.2, mex-1, klc-1, R119.1, ubr-5, hira-1, dnsn-1, F33E11.3, oops-1, drp-1, pash-1, F31F6.2, imb-2, mip-2, inpp-4B, H04D03.2,
T24D1.2, puf-5, D1044.6, npp-21, K12D12.5, czw-1, mcm-4, rme-2, Y24F12A.1, npp-10, rga-3, F31F6.1, ect-2, hrde-1, gld-4, dna-2, meg-1, him-17, cye-1, plk-1, imb-3, deps-1, meg-3, pqn-59, cdt-2,
zwl-1, gfat-2, F26G1.1, memi-3, smc-4, rnp-8, mcm-10, lex-1, sep-1, ubq-1, sun-1, dgtr-1, par-3, duo-3, C50B6.3, cbd-1, wee-1.3, emb-5, cpb-3, glh-3, glp-1, spt-16, F23D12.2, hcp-4, gsox-1,
W06B4.1, npp-14, meg-4, Y119C1A.1, spd-5, npp-6, orc-4, ima-1, trcs-2, ubxn-6, elli-1, gla-3, pold-1, xnd-1, pgap-1, dsh-2, Y57A10A.31, nemp-1, rnr-1, Y48G1C.8, T23H2.3, isw-1, rif-1.1, rpn-2, efl-1,
cpg-1, K11H3.4, nmy-2, smc-6, hsr-9, him-1, F54E12.2, aspm-1, hat-1, usip-1, F46B6.5, gld-1, dut-1, ani-1, hpo-40, egg-2, npp-5, lotr-1, npp-8, egg-3, F56C9.6, tbc-2, ifet-1, ntl-2.2, zif-1,
mes-4, duo-1, npp-9, wago-1, athp-1, mex-5, snpc-1.2, unc-71, C27D9.1, ergo-1, cyk-4, plk-3, uba-2, C08F8.3, mcm-7, tim-1, npp-3, sumv-1, smc-3, rcor-1, memi-1, hcp-2, cdk-2, W04A8.6, Y77E11A.7,
ulp-2, C49F5.6, ima-2, msh-2, nefr-1, wdr-5.3, citk-2, C50F2.2, mrp-4, pole-1, tbcd-1, puf-11, zyg-9, cey-2, mre-11, Y56A3A.16, top-2, F31F6.3, puf-3, nos-1, srgp-1, sin-3, mip-1, rmh-1, ufd-3
